Organism: Homo sapiens
Source: miEAA, NPInter mature

microRNAs (3):
- hsa-miR-324-3p
- hsa-miR-4488
- hsa-miR-744-3p

microRNA set: PLEKHG2
